# FOXD2 (forkhead box D2)

Organism: Homo sapiens
Source: ChEA3 tissue library, skin
Content: genes co-expressed with the factor in samples of this tissue

Co-expressed genes (300):
RP11-431K24.2, KRTAP15-1, IL6STP1, ETF1P3, CYP2A13, EIF4A2P4, PXT1, RP11-700P18.1, H2BP1, ANKRD33, NEURL2, VDAC1P11, CBX8, AC007041.2, AURKAP1, ZSCAN23, MYO1H, RBKS, MYL12BP1, RTL1, BNIP3P1, RP11-570P14.1, RP11-136C24.3, C19orf73, H2AC15,
ZBTB45P1, HSP90AA2P, ACYP2, RP11-717K11.2, RPL24P4, PDIA3P1, ZNF887P, SCAND3, DNAJB5P1, CHD5, ZGPAT, RNF215, SNHG33, WASHC2FP, FAM81A, CTD-2550O8.5, AC069368.3, ZNF784, ALKBH6, IFT57, TXNL4A, NDUFS7, CCNI2, DAW1, OPRK1,
SUGP1, LIPC, ZNF324B, RPL7P9, ZNF688, RBM14, RABGGTB, PMS2P7, C19orf48P, SIAE, C9orf43, SLC25A11, LYPD4, TGFBR3L, FRG1HP, AC008686.1, ATP5PDP3, RP11-864I4.1, SWI5, SMPD4, RP11-628J14.1, UBTFL11, SEPHS2, DMAP1, ZSCAN4,
GMCL2, CLIC4P3, UNC45A, ZNRD2, SH2B1, TMEM203, ZNF214, MAP3K14, RP11-358L22.2, SPIN2A, ZNF414, ANKRD54, SNAPIN, PQBP1, ATP8B5P, HSPBP1, TMX4, PRR3, RP11-2I17.1, RP11-76E16.2, AGAP2, ADAMTS18, MRPL20P1, ASZ1, HIBADH,
RP11-424E7.5, FAAP24, ZIC1, SEPTIN14P24, RP11-934B9.3, KIAA1755, RP11-601I15.1, CAMK2B, RPL19P13, ABTB1, RP11-155G14.1, HTR1D, HSFY7P, HSFY8P, ELOCP15, ELOCP8, RHD, PRCC, HNRNPA1P13, RNASEH2C, NACAD, RP11-250H24.7, RP11-366M4.17, RP11-681N23.1, CDC5L,
CELF4, CTC-458A3.1, ZNHIT2, RPL23A, RPS29P28, PXMP2, ELOCP11, ELOCP16, ELOCP5, NIFKP4, GPR35, RP11-100N3.2, ZNF582, MICG, RP11-292K15.1, IGHVII-46-1, RP11-72H11.1, RP11-536C10.17, RP11-492L8.1, RP11-586K12.7, RP11-61N20.3, GU182343.7, TRAPPC2P10, GS1-466O4.3, TRAPPC2P5,
IGHD3OR15-3A, IGHD3OR15-3B, DASS-397D15.5, SYDE1, RP11-395E19.5, AC005042.1, AC006499.9, AC008622.1, AC009121.1, AC011380.1, AC012363.1, AC016734.1, AC018902.1, AC022210.1, AC026449.1, AC055866.1, AC063956.1, AC063956.2, AC069499.1, AC073130.2, AC104581.1, AC105009.1, AL138751.1, AL158839.1, AL162426.1,
AL356135.1, AP001888.1, CH17-184J24.2, CH17-184J24.3, CH17-184J24.4, CH17-220P3.1, CH17-220P3.2, CH17-220P3.3, CR759815.1, CR847794.1, CT476828.15, CT476828.7, CT476828.8, GU182339.6, GU182343.5, GU182351.11, GU182354.3, GU182354.5, GU182358.3, IGHD1-1, IGHD1-14, IGHD1-20, IGHD1-26, IGHD1-7, IGHD1OR15-1A,
IGHD1OR15-1B, IGHD2-21, IGHD4-11, IGHD4-17, IGHD4-23, IGHD4-4, IGHD4OR15-4A, IGHD4OR15-4B, IGHD5-12, IGHD5-18, IGHD5-24, IGHD5-5, IGHD5OR15-5A, IGHD5OR15-5B, IGHD6-13, IGHD6-19, IGHD6-25, IGHD6-6, IGHD7-27, IGHV1OR16-2, IGHVIII-22-2, REXO1L10P, RP1-66C13.2, RP11-145M9.2, RP11-147B8.3,
RP11-157B13.10, RP11-23E10.5, RP11-324E6.8, RP11-32B5.4, RP11-483E23.12, RP11-536P16.11, RP6-166C19.17, RP6-166C19.18, RP6-166C19.20, RP6-166C19.23, SPDYE13, TRBD1, TRDD1, TRDD2, TRDD3, USP9YP24, VN1R105P, WI2-1043J20.1, XXBAC-BCX105G6.11, RP11-1437A8.2, NMTRS-TGA3-1, AC010518.3, AC010518.2, AC008641.1, CTD-2057D4.2,
USP9YP35, TRIM60P10Y, LA16C-60G3.5, RP11-76H14.5, IGHVII-67-1, RP11-468N14.8, RP11-726G23.8, RP11-529J17.5, CTD-3216D2.4, REXO1L9P, RPL34P29, RP11-586K12.5, HSFY6P, IGHVIII-47-1, SLC25A1P2, AL049872.1, KRT18P53, DNAJC19P2, RP4-655C5.7, USP9YP16, IGHVIII-26-1, RPL13P6, GU182352.6, IGHVIII-67-3, GU182338.2,
AC006445.1, RP11-413N13.1, DBET, ELOCP12, ELOCP6, TSPY16P, ELOCP10, ELOCP34, RP1-81D8.6, LL22NC03-102D1.16, RP11-536C10.22, RP11-548K12.11, USP9YP33, RAB9AP5, IGHVIII-67-2, RP11-598G2.1, IGLVVII-41-1, NUP210P2, RP5-905H7.4, GU182353.5, UBDP1, RP11-5K16.3, RP11-144A16.5, RP11-373F14.1, IGLV3-31
